Organism: Homo sapiens
Source: Enrichr library BioPlex 2017
Set type: proteins that physically interact with the named protein or belong to its complex
Resource: http://bioplex.hms.harvard.edu/

Genes (10):
- SPPL2B (signal peptide peptidase like 2B)
- YIPF3 (Yip1 domain family member 3)
- APOA1 (apolipoprotein A1)
- FASTKD4 (FASTK mitochondrial RNA regulator 4)
- RTN1 (reticulon 1)
- BZW2 (basic leucine zipper and W2 domains 2)
- PPP6R2 (protein phosphatase 6 regulatory subunit 2)
- RTN4 (reticulon 4)
- CUL4B (cullin 4B)
- BZW1 (basic leucine zipper and W2 domains 1)

Gene set: TMEM43
